# Mammalian disorder of sexual development

Organism: Homo sapiens
Source: Harmonizome dataset WikiPathways Pathways 2024
Set type: pathway
Association: protein-pathway associations from curated pathways
Measurement: association by literature curation

Genes (25):
- SRD5A1 (steroid 5 alpha-reductase 1)
- FOXL2 (forkhead box L2)
- AMHR2 (anti-Mullerian hormone receptor type 2)
- SOX9 (SRY-box transcription factor 9)
- RBFOX2 (RNA binding fox-1 homolog 2)
- CTNNB1 (catenin beta 1)
- MAPK11 (mitogen-activated protein kinase 11)
- FST (follistatin)
- DMRT1 (doublesex and mab-3 related transcription factor 1)
- WNT4 (Wnt family member 4)
- RSPO1 (R-spondin 1)
- FGFR2 (fibroblast growth factor receptor 2)
- DHH (desert hedgehog signaling molecule)
- WT1 (WT1 transcription factor)
- NR5A1 (nuclear receptor subfamily 5 group A member 1)
- AMH (anti-Mullerian hormone)
- CBX2 (chromobox 2)
- GATA4 (GATA binding protein 4)
- SRY (sex determining region Y)
- EMX2 (empty spiracles homeobox 2)
- PBX1 (PBX homeobox 1)
- SOX8 (SRY-box transcription factor 8)
- FGF9 (fibroblast growth factor 9)
- INSL3 (insulin like 3)
- PTGDS (prostaglandin D2 synthase)

Link: https://www.wikipathways.org/pathways/WP4842.html
